Organism: Caenorhabditis elegans
Source: WormEnrichr library Coexpression Predicted GO Molecular Function 2018
Set type: genes predicted for the term from their co-expression with genes already linked to it

Genes (177):
aap-1, abi-1, aka-1, ani-2, apc-1, app-1, aptf-3, ari-1.4, athp-2, atl-1, atx-3, C17G10.1, C27D9.1, cas-2, cdc-25.1, cdc-48.1, cdk-11.1, cec-10, ced-3, cep-1, cgh-1, chl-1, chs-1, cku-70, clk-2,
cpb-3, cye-1, daz-1, dhhc-6, dna-2, dog-1, drh-3, drp-1, drsh-1, dut-1, egg-4, egg-5, ego-1, eif-2A, elpc-1, eri-1, erl-1, exo-1, exo-3, F52B5.2, F52C6.3, F55A11.4, F56D2.2, fan-1, fbf-1,
fbf-2, gla-3, gld-1, gld-3, glh-2, glh-3, glp-1, gly-14, got-2.1, hda-6, him-1, him-18, him-3, him-6, hira-1, hop-1, hpr-17, icp-1, ima-1, ima-2, inx-14, inx-22, ipla-3, K12D12.5, kca-1,
kin-18, klp-19, lex-1, marc-3, mct-5, mes-1, met-2, mex-1, mex-5, mex-6, mre-11, mrp-4, mrp-7, msh-2, msh-5, msh-6, mut-7, natc-1, nfx-1, nish-1, nmy-2, npp-10, npp-14, npp-9, ocrl-1,
oma-2, orc-1, parg-1, parn-1, parp-1, pash-1, perm-1, pgap-1, pgs-1, plk-1, pms-2, pold-1, pole-1, polh-1, polq-1, ppw-1, prde-1, prg-1, psme-4, puf-3, puf-6, puf-7, puf-8, rad-50, rbg-3,
rcor-1, rde-1, rga-3, rme-2, rnp-8, rpn-1, rpn-2, rrf-3, rskn-1, rtel-1, samp-1, sart-3, scc-1, sdha-2, sel-5, sep-1, sin-3, smgl-2, snpc-1.2, spd-2, spn-4, sqv-1, srgp-1, such-1, T05H10.1,
T12C9.7, T16G12.6, tat-3, tbc-2, tbcd-1, tdc-1, tdpt-1, tim-1, uba-1, ufd-3, usp-46, usp28, vha-7, vps-16, vps-35, wago-1, wee-1.3, wrn-1, xpb-1, xpc-1, xpf-1, Y57A10A.31, ythc-2, zipt-7.1, ZK973.1,
zyg-11, zyg-9

Gene list: DNA secondary structure binding (GO:0000217)
